Gene list: Autosomal recessive spastic paraplegia type 78 ORPHA:513436
Species: Homo sapiens
Database: Enrichr library Orphanet Augmented 2021
Set type: genes associated with a disease
Resource: http://www.orphadata.org/

Genes (101):
- PFKL (phosphofructokinase, liver type)
- GNB2 (G protein subunit beta 2)
- UBA1 (ubiquitin like modifier activating enzyme 1)
- CC2D1A (coiled-coil and C2 domain containing 1A)
- TBC1D9B (TBC1 domain family member 9B)
- PCNX3 (pecanex 3)
- SCYL1 (SCY1 like pseudokinase 1)
- PPP1R16A (protein phosphatase 1 regulatory subunit 16A)
- GPR137 (G protein-coupled receptor 137)
- NCDN (neurochondrin)
- PRRC2A (proline rich coiled-coil 2A)
- TMEM184B (transmembrane protein 184B)
- KIFC2 (kinesin family member C2)
- PIP5K1C (phosphatidylinositol-4-phosphate 5-kinase type 1 gamma)
- PRR12 (proline rich 12)
- CLSTN1 (calsyntenin 1)
- PTPN23 (protein tyrosine phosphatase non-receptor type 23)
- DGCR2 (DiGeorge syndrome critical region gene 2)
- SREBF2 (sterol regulatory element binding transcription factor 2)
- PITPNM1 (phosphatidylinositol transfer protein membrane associated 1)
- FAAP100 (FA core complex associated protein 100)
- SBF1 (SET binding factor 1)
- TMEM94 (transmembrane protein 94)
- TAOK2 (TAO kinase 2)
- ATP13A1 (ATPase 13A1)
- PTOV1 (PTOV1 extended AT-hook containing adaptor protein)
- PIGQ (phosphatidylinositol glycan anchor biosynthesis class Q)
- DVL1 (dishevelled segment polarity protein 1)
- IRF2BP1 (interferon regulatory factor 2 binding protein 1)
- TAF6 (TATA-box binding protein associated factor 6)
- PRKCSH (PRKCSH beta subunit of glucosidase II)
- GIPC1 (GIPC PDZ domain containing family member 1)
- ENTPD6 (ectonucleoside triphosphate diphosphohydrolase 6)
- RABL6 (RAB, member RAS oncogene family like 6)
- TBC1D10B (TBC1 domain family member 10B)
- RAVER1 (ribonucleoprotein, PTB binding 1)
- ARHGDIA (Rho GDP dissociation inhibitor alpha)
- ZC3H3 (zinc finger CCCH-type containing 3)
- ATP13A2 (ATPase cation transporting 13A2)
- KCTD17 (potassium channel tetramerization domain containing 17)
- NDOR1 (NADPH dependent diflavin oxidoreductase 1)
- MED16 (mediator complex subunit 16)
- ABHD8 (abhydrolase domain containing 8)
- STRN4 (striatin 4)
- LLGL1 (LLGL scribble cell polarity complex component 1)
- SCAF1 (SR-related CTD associated factor 1)
- SLC75A1 (solute carrier family 75 member 1)
- SCAP (SREBF chaperone)
- CIZ1 (CDKN1A interacting zinc finger protein 1)
- NELFB (negative elongation factor complex member B)
- KLC2 (kinesin light chain 2)
- TTYH3 (tweety family member 3)
- FZR1 (fizzy and cell division cycle 20 related 1)
- SGTA (small glutamine rich tetratricopeptide repeat co-chaperone alpha)
- LRFN4 (leucine rich repeat and fibronectin type III domain containing 4)
- PTDSS2 (phosphatidylserine synthase 2)
- ACAP3 (ArfGAP with coiled-coil, ankyrin repeat and PH domains 3)
- SCRIB (scribble planar cell polarity protein)
- RAB40C (RAB40C, member RAS oncogene family)
- CPSF1 (cleavage and polyadenylation specific factor 1)
- PTGES2 (prostaglandin E synthase 2)
- MAP2K2 (mitogen-activated protein kinase kinase 2)
- TMEM259 (transmembrane protein 259)
- CIC (capicua transcriptional repressor)
- MINK1 (misshapen like kinase 1)
- CLCN7 (Cl-/H+ antiporter 7)
- NSMF (NMDA receptor synaptonuclear signaling and neuronal migration factor)
- GPS1 (G protein pathway suppressor 1)
- INTS1 (integrator complex subunit 1)
- SLC25A22 (solute carrier family 25 member 22)
- BTBD2 (BTB domain containing 2)
- SF3A2 (splicing factor 3a subunit 2)
- NCLN (nicalin)
- KATNB1 (katanin regulatory subunit B1)
- REXO1 (RNA exonuclease 1 homolog)
- ARFGAP1 (ARF GTPase activating protein 1)
- PNPLA6 (patatin like domain 6, lysophospholipase)
- GIT1 (GIT ArfGAP 1)
- ZDHHC8 (zDHHC palmitoyltransferase 8)
- CLPTM1 (CLPTM1 regulator of GABA type A receptor forward trafficking)
- BOP1 (BOP1 ribosomal biogenesis factor)
- FBXL19 (F-box and leucine rich repeat protein 19)
- TPRN (taperin)
- PPP2R1A (protein phosphatase 2 scaffold subunit Aalpha)
- AP2A1 (adaptor related protein complex 2 subunit alpha 1)
- SH3GL1 (SH3 domain containing GRB2 like 1, endophilin A2)
- ZBTB45 (zinc finger and BTB domain containing 45)
- MAP3K10 (mitogen-activated protein kinase kinase kinase 10)
- TELO2 (telomere maintenance 2)
- HGS (hepatocyte growth factor-regulated tyrosine kinase substrate)
- EVI5L (ecotropic viral integration site 5 like)
- MAP1S (microtubule associated protein 1S)
- IGSF8 (immunoglobulin superfamily member 8)
- POLRMT (RNA polymerase mitochondrial)
- NACC1 (nucleus accumbens associated 1)
- NEURL4 (neuralized E3 ubiquitin protein ligase 4)
- WDR24 (WD repeat domain 24)
- RFNG (RFNG O-fucosylpeptide 3-beta-N-acetylglucosaminyltransferase)
- TSC2 (TSC complex subunit 2)
- DCTN1 (dynactin subunit 1)
- DGKQ (diacylglycerol kinase theta)
